Transcription factor: VAX1 (ventral anterior homeobox 1)
Species: Homo sapiens
Database: ChEA3 tissue library, adipose
Content: genes co-expressed with the factor in samples of this tissue

Co-expressed genes (300):
NAT16 KLK3 AMHR2 C19orf84 RP11-1379J22.7 TLX1 ALG3P1 DMBX1 AC009299.4 RP11-404K5.2 MPIG6B NCAN OR1M1 RP11-1023L17.2 PRR30 GOLGA6D GABRQ ITIH6 PRR21 U82695.5 AL356289.1 CABP2 C3P1 FOXG1 C13orf42
REXO1L1P SCGB3A2 CALB1 AC069513.1 ERVW-2 MUCL3 PRR20C MUC17 ZIC3 KRT9 AC018865.5 ZDHHC22 LMX1B HAP1 LL0XNC01-16G2.1 CYP2F1 CYP2A13 RP11-483E23.2 GOLGA6L7 RP11-240B13.2 SSX4 SSX4B SDR42E2 NUTM1 ABHD12B
GOLGA6L1 KIR3DL3 SLC5A5 LHFPL4 DPYSL5 MUC12 RP11-147B8.4 ASIC4 GABRP OTOG CATSPERG RP11-432M8.5 KIR3DL2 DNAJB8 SPANXN2 HMGB1P39 MROH3P MAST1 RP11-989E6.11 RHBG SLC12A3 PLEKHD1 RP11-216N14.5 CACNA1F RP11-24M17.5
RP11-566K19.12 TNFRSF13B EMX1 SCN2B AC105339.1 IGFN1 HTR3C FGD5P1 RP1L1 HTR1E HHLA1 RP11-823P9.3 SPANXN1 GRM4 STRC USP17L23 IFNL3 KRTAP10-11 LDHBP1 LRTM2 DNM1P34 MUC3A RSPH10B2 MUC4 COX6B2
MROH7 LRTOMT SPATA31A7 U82671.8 KLK2 SLC22A8 SFTPB B3GALT5 SPATA31B1P CFAP99 TMEM91 ZNF556 HTR1A OR2AT2P POU2AF1 CYP2A7P1 KCNJ9 KRTAP10-10 KLK4 CYP8B1 RP11-798K23.3 NIBAN3 POM121L3P RIMS2 HM190170.1
GFY NADSYN1 MAS1 HRG LRRK1 RP11-382D8.5 MUC6 KCNA7 LRFN2 FAM169BP PPP2R2C KLF2P4 AC023491.2 MFRP PTGES3L PROM2 HHLA2 KLK6 OR7E129P GPR179 PHOX2B CDHR4 CFAP74 MYO1A ST8SIA5
PCSK5 CRX AP005901.1 NOS1 IGFL1 KLF2P2 PRR19 DNAH2 GPR26 ST8SIA2 ZNF620 MYT1L DAO SRRM1P3 SPATA31E2P APOC2 GOLGA6L22 KRT42P PGLYRP2 GPR55 KRTAP10-9 ACTL11P GARIN6 GGT2P SLC35E3
CA5A MAP3K15 MTCO1P25 LPO OR10H5 C10orf71 GRM2 KRT16P3 CACNG8 TFAP2D AQP6 ZFHX2 OPTC SDK2 ABCD1P2 TTBK1 RP11-104H15.12 SPACA6 TTLL2 USP17L11 C16orf96 CT476828.20 OR6D1P CALN1 DMP1
TLCD3B RP11-797H7.1 RP11-305F5.2 ZNF859P EIF4E1B FOXP3 MTCO1P1 FUT3 KCNK10 MDS2 ABC13-47488600E17.1 CT476828.21 CT476828.5 CPNE6 RP11-624J6.2 MTCO3P4 CIMIP5 RP11-153I24.5 MTND5P21 OR5B21 OR7E145P CUX2 GAB4 TUBB4A AGBL4
ATXN3 CFAP92 SULT2A1 PRR36 IZUMO2 DBF4B SLC26A8 CHRNB4 DUOX2 PCDH11Y RUFY4 CCDC27 HTR1D TSPAN10 SRRM4 FAM221B SH2D3A PLA2G2F SLC22A11 KRT3 ZNF716 RP11-98J23.1 NXPH1 PNMA5 GABRB2
DAND5 TERB1 AC139712.2 ATP9B TMEM182 C2CD3 RP11-814E24.1 AL354828.2 NPAP1 UPB1 KLK15 ESPNP USP17L13 USP17L2 C12orf76 RPL39L DNM1P31 TAS1R2 RP11-390M11.1 HRH3 PCDH11X GPR82 KLHL40 CYSLTR1 MSANTD1
CFAP54 REXO1L6P CYP2B6 TBC1D21 MAGEC3 PLA2G2D SLC44A3-AS1 MOBP MAGIX HSPB9 BCL2L15 MUC5AC ZNF843 RTP5 KLHL35 RSPH6A SPATA31D3 GPR139 HTR6 LPA BSND KCNC1 AC110926.4 TBX6 SLC2A11
